Organism: Homo sapiens
Source: GenCC gene-disease validity submissions

Genes (1):
- SLC2A2 (solute carrier family 2 member 2): strong (autosomal recessive, Genomics England PanelApp); strong (autosomal recessive, Labcorp Genetics (formerly Invitae)) PMID:11810292; supportive (autosomal recessive, Orphanet) PMID:21327337 PMID:22865906; strong (autosomal recessive, PanelApp Australia) PMID:22145468 PMID:30950137; 2 more

Disease: glycogen storage disease due to GLUT2 deficiency
Identifier: MONDO:0009216
